Organism: Bos taurus
Source: Gene Ontology annotations
Aspect: molecular function
Evidence codes: IBA biological aspect of ancestor; IEA electronic annotation

Genes annotated directly (2):
- NALF1: enables, IBA; IEA
- SNF8 (SNF8 subunit of ESCRT-II): enables, IEA

Genes annotated directly: enables, IBA (6):
CACNG8 CACNG4 CACNG3 NALF2 CACNG7 CACNG5

Further genes annotated to more specific terms (96):
A0AAA9S9T4, A0AAA9TJD5, A0AAF6ZA83, ACTN2, ADRB2, AKAP9, AKT1, ARFGAP2, CABP1, CABP2, CABP4, CABP5, CACHD1, CACNB3, CACNG1, CACNG6, CALM2, CAV3, CFTR, CHRNA7, CLCN2, COMMD1, CSN2, DPP6, FGF13,
FGF14, FHL1, FKBP1A, FKBP1B, FXYD1, FXYD2, FXYD3, FXYD4, FXYD5, FXYD6, FXYD7, GPLD1, GRM2, GRM7, KCNAB1, KCNAB2, KCNB1, KCNB2, KCNG1, KCNG3, KCNG4, KCNIP3, KCNIP4, KCNMB1, KCNMB2,
KCNMB4, KCNS1, KCNS2, KCNV1, KCNV2, LAMP1, LOC783879, LRRC26, LRRC38, LRRC55, LYNX1, MCUB, NEDD4, NEDD4L, NHERF1, OXSR1, P00974, PACSIN3, PHPT1, PRKCB, PRKG1, RANGRF, RRAD, SCN1B, SCN2B,
SCN3B, SCN4B, SGK3, SLC30A1, SMDT1, SNTA1, STAC, STAC3, STIM1, STIM2, STIMATE, STING1, STOML3, SUMO1, TMC7, TMEM168, TMPRSS3, TNNI3, UNC93A, WNK4, YWHAH

GO term: channel regulator activity
Binds to and modulates the activity of a channel. A channel catalyzes energy-independent facilitated diffusion, mediated by passage of a solute through a transmembrane aqueous pore or channel.
Identifier: GO:0016247
Parent terms: is a transporter regulator activity
Child terms with annotated genes: channel inhibitor activity (23); channel activator activity (12); ion channel regulator activity (93)
